# Nonsense Mediated Decay (NMD) independent of the Exon Junction Complex (EJC)

Organism: Homo sapiens
Source: miEAA, miRPathDB Reactome mature

microRNAs (37):
hsa-let-7a-5p, hsa-miR-100-5p, hsa-miR-1180-3p, hsa-miR-1250-5p, hsa-miR-1256, hsa-miR-125b-5p, hsa-miR-1260b, hsa-miR-1296-5p, hsa-miR-149-5p, hsa-miR-16-5p, hsa-miR-17-3p, hsa-miR-186-5p, hsa-miR-18a-3p, hsa-miR-193a-5p, hsa-miR-193b-3p, hsa-miR-22-3p, hsa-miR-31-5p, hsa-miR-323b-5p, hsa-miR-324-3p, hsa-miR-331-3p, hsa-miR-410-5p, hsa-miR-423-3p, hsa-miR-4433a-5p, hsa-miR-4464, hsa-miR-4477a,
hsa-miR-4748, hsa-miR-484, hsa-miR-494-5p, hsa-miR-615-3p, hsa-miR-652-3p, hsa-miR-6717-5p, hsa-miR-6828-3p, hsa-miR-744-5p, hsa-miR-766-3p, hsa-miR-877-5p, hsa-miR-92a-3p, hsa-miR-99a-5p
